Organism: Gallus gallus
Source: Gene Ontology annotations
Aspect: biological process
Evidence codes: IBA biological aspect of ancestor; IEA electronic annotation

Genes annotated directly (1):
- MMP11 (matrix metallopeptidase 11): involved in, IBA; IEA

Genes annotated directly: involved in, IEA; IBA (20):
ADAMTS1, ADAMTS10, ADAMTS12, ADAMTS13, ADAMTS14, ADAMTS15, ADAMTS17, ADAMTS18, ADAMTS19, ADAMTS2, ADAMTS20, ADAMTS4, ADAMTS5, ADAMTS6, ADAMTS7, ADAMTS8, ADAMTS9, ADAMTSL2, ADAMTSL2L, FBLN1

Genes annotated directly: involved in, IBA (57):
A0A8V0Y120, A0A8V0ZQJ6, CCDC80, COL10A1, COL14A1, COL15A1, COL16A1, COL17A1, COL18A1, COL19A1, COL1A4, COL22A1, COL24A1, COL26A1, COL27A1, COL4A1, COL4A2, COL4A3, COL4A5, COL4A6, COL6A1, COL6A3, COL7A1, COL8A1, COL9A1,
COL9A2, COL9A3, COLEC12, COLQ, ECM2, EMID1, GFOD2, IBSP, ITGA1, LOC416696, LOC424167, MMP1, MMP10, MMP13, MMP15, MMP16, MMP17, MMP2, MMP23A, MMP24, MMP27, MMP28, MMP7, MMP9, POSTN,
RECK, SMOC1, SMOC2, SPINT1, TGFBI, THSD4, VIT

Genes annotated directly: involved in, IEA (9):
- ADAMTS3 (ADAM metallopeptidase with thrombospondin type 1 motif 3)
- ADAMTSL1 (ADAMTS like 1)
- ADAMTSL3 (ADAMTS like 3)
- ADAMTSL5 (ADAMTS like 5)
- COL6A6 (collagen type VI alpha 6 chain)
- MATN3 (matrilin 3)
- PAPLN (papilin, proteoglycan like sulfated glycoprotein)
- PXDN (peroxidasin)
- TGM2 (transglutaminase 2)

Further genes annotated to more specific terms (56):
A0A8V0ZAN4 CDH11 COL1A1 COL1A2 COL28A1 COL2A1 COL3A1 COL5A1 COL5A2 CRTAP CYP1B1 DAG1 DDR2 DPT ELN EXOC8 FBLN5 FBN1 FERMT1 FLRT2 GREM1 HAS2 HAS3 HMCN1 ITGB1
KIF9 LAMB1 LAMB2 LAMB4 LAMC1 LOC101748153 LOX LOXL2 LOXL4 MYH11 MYO1E NTN4 NTN4L OPTC P3H4 P4HA1 PCMTD2 PHLDB1 PHLDB2 PLOD1 PLOD2 PRICKLE1 QSOX1 QSOX2 SERPINF2
SERPINH1 SH3PXD2B SULF1 SULF2 TGFB2 WT1

GO term: extracellular matrix organization
A process that is carried out at the cellular level which results in the assembly, arrangement of constituent parts, or disassembly of an extracellular matrix.
Identifier: GO:0030198
Synonyms: extracellular matrix organisation
Parent terms: is a extracellular structure organization; is a external encapsulating structure organization
Child terms with annotated genes: extracellular matrix disassembly (9); collagen fibril organization (28); glomerular basement membrane development (5); extracellular matrix constituent secretion (1); basement membrane organization (18); extracellular matrix assembly (18)
